SNB-75 cell
Homo sapiens, Enrichr library Tissue Protein Expression from ProteomicsDB

Set type: proteins with high abundance in a cell line or tissue by mass spectrometry
Resource: https://www.proteomicsdb.org/

Genes (301):
ABCA2, ADCY1, ADCY7, AGTPBP1, AK5, AKAP5, AMPH, ANGEL1, ANGPT4, ANKRD12, ANKRD36B, ANKRD45, ANKRD55, APC, AQP11, ARID4A, ASAP3, ASIC3, ATP13A4, ATP6V0A4, ATP6V1C2, B3GALNT2, BBS9, BCKDHA, BEST1,
BET1L, BHLHE40, BICD1, BPTF, BUD13, C1orf105, C1orf220, C6orf120, CACNG3, CAMSAP1, CATR1, CBLB, CCDC127, CCDC60, CDH10, CDKN2A, CEP41, CERCAM, CFAP251, CGREF1, CHST11, CHST12, CIRBP-AS1, CKS1B, CLDN9,
CLRN2, CNOT6L, CNR1, CNTNAP1, COL11A1, CPNE9, CRISPLD2, CRYBG3, CSAG2, CSDC2, CTNNA3, CXXC4, DCAF4L2, DCP2, DDIT4L, DDR2, DEF8, DIAPH3, DIRAS1, DNAH9, DNLZ, DOCK3, DORIP1, DROSHA, DYNLT2B,
EDIL3, EID3, EOMES, EPHA5, EPHA8, ERBB2, ERCC6L, ESS2, ETV4, EVC, FAHD2B, FAIM, FAM178B, FBXL16, FBXO44, FER1L5, FER1L6-AS1, FEV, FGF1, FGFR1, FIGN, FLRT3, FOXP4, FOXRED2, FRMD3,
FRMPD1, FSIP2, FZD7, GABRA4, GABRB1, GAS2, GAS7, GLCE, GLIPR1, GPM6B, GPSM1, GTF2H5, H1-7, H3-5, HMCN2, HMG20A, HMGXB3, HMMR, HPS1, HTR3B, HUS1, ICAM5, ID2, IER5, IGF1,
IKZF5, IL7, IQCH, ITGB8, ITPKC, ITPRIP, JAG1, JAKMIP2, JAML, JPH3, KBTBD8, KCNA1, KCNA7, KCTD13, KCTD16, KCTD9, KLF15, KLHL15, KLHL38, KTI12, L3MBTL4, LGALS13, LIG4, LIMD2, LINGO4,
LOXL3, LRP4, LRRC15, MAGEC2, MAGEL2, MAP1LC3A, MBD5, MBTPS2, MEGF9, METTL21A, MMP15, MOG, MPZ, MS4A14, MYCN, MYH7B, MYL12A, MYL12B, MYO1H, MYO7A, MYT1, NACC2, NAT9, NCAPH2, NCOA7,
NEURL2, NF2, NFASC, NGFR, NHS, NPR2, NR1I3, NR2F1, NRBP2, NSD2, NSL1, NYAP1, NYNRIN, OBSCN, OLFML2A, OR4D6, OR51G2, OR56B2, OSBPL5, PAMR1, PCBP4, PCDHAC1, PCDHAC2, PCDHGA5, PDE1C,
PDE3B, PDE7B, PDZD9, PEG10, PIERCE1, PITX3, PKD1L3, PLP1, PLXNB3, PORCN, POTED, PPARGC1A, PPP4R4, PRKD1, PRSS33, PSPHP1, PXDC1, RAB7B, RADIL, RAPH1, RGS8, RNF150, RNGTT, SAXO1, SCT,
SDCCAG8, SEC61A2, SEMA4C, SERPINB7, SERTAD2, SGCB, SIGLEC8, SIPA1L3, SIVA1, SLC15A2, SLC22A11, SLC23A2, SLC28A3, SLC2A6, SLC35A3, SLC35B3, SLC35G1, SLC6A6, SLC7A11, SLFN11, SLX4, SNAPC4, SNTA1, SOST, SOX10,
SPRING1, SPZ1, ST3GAL4, STAU2, SUGP2, SYNC, SYS1, SYT10, SYT5, TAF4B, TAF7, TBC1D20, TBX3, TCEANC2, TCP10L2, TCP11L1, THAP12, THSD1, TIAM1, TICRR, TM2D1, TMC6, TMEM63B, TMEM94, TRAM2,
TRIM16, TRPC7, TTC3, TTLL11, TWIST1, UNC50, USP43, WASH6P, WDR97, WNT5A, ZFHX3, ZFP28, ZFTRAF1, ZKSCAN3, ZNF25, ZNF404, ZNF420, ZNF439, ZNF479, ZNF507, ZNF517, ZNF597, ZNF619, ZNF778, ZNF814,
ZSWIM9
